Set: filopodium tip
Species: Homo sapiens
Database: Harmonizome dataset GO Cellular Component Annotations 2015
Description: The end of a filopodium distal to the body of the cell. (Gene Ontology, GO_0032433)
Link: http://amigo.geneontology.org/amigo/term/GO:0032433
Set type: cellular component

Genes (9):
- CIB1 (calcium and integrin binding 1)
- MYO10 (myosin X)
- MYO3A (myosin IIIA)
- MYO3B (myosin IIIB)
- MYO5A (myosin VA)
- MYO9B (myosin IXB)
- NLGN1 (neuroligin 1)
- TTYH1 (tweety family member 1)
- VIL1 (villin 1)
